paranodal junction assembly
Macaca mulatta, Gene Ontology annotations

Formation of the junction between an axon and the glial cell that forms the myelin sheath. Paranodal junctions form at each paranode, i.e. at the ends of the unmyelinated nodes of Ranvier.

Identifier: GO:0030913
Synonyms: paranodal axoglial junction formation; paranodal junction biosynthesis; paranodal junction formation
Parent terms: is a cell-cell junction assembly; is a cellular component assembly involved in morphogenesis; part of myelin assembly
Aspect: biological process
Evidence codes: IEA electronic annotation

Genes annotated directly (3):
- CD9 (CD9 molecule): involved in, IEA
- CNTNAP1 (contactin associated protein 1): involved in, IEA
- UGT8 (UDP glycosyltransferase 8): involved in, IEA
